Set: R-loop processing
Species: Homo sapiens
Database: Harmonizome dataset GO Biological Process Annotations 2025
Link: http://amigo.geneontology.org/amigo/term/GO:0062176
Set type: biological process
Association: gene-biological process associations from curated gene annotations
Measurement: association by literature curation

Genes (9):
PRIMPOL, ARTN, SIRT7, MRE11, RAD50, SRPK2, NFAT5, DDX56, DDX23
